HIPK2
Homo sapiens, Harmonizome dataset Kinase Library Serine Threonine Kinome Atlas

homeodomain interacting protein kinase 2. This gene encodes a conserved serine/threonine kinase that is a member of the homeodomain-interacting protein kinase family. The encoded protein interacts with homeodomain transcription factors and many other transcription factors such as p53, and can function as both a corepressor and a coactivator depending on the transcription factor and its subcellular localization. Multiple transcript variants encoding different isoforms have been found for this gene. [provided by RefSeq, Nov 2011] (NCBI Entrez Gene Database, 28996)

Set type: kinase
Association: substrate-kinase associations from high-thorughput phosphoproteomics data
Measurement: protein phosphorylation by PSPA

Genes (100):
BTBD10, MED12, TTN, SLBP, CBARP, PROB1, CCDC61, MICALL2, RNPS1, SYNPO2L, MAP7D1, SIRT6, SCAF1, KATNA1, DGKZ, MAP2K1, SCAP, WIZ, SPEN, PPP2R3A, RABGAP1L, MKI67, TRA2A, TRA2B, KHNYN,
CROCC, ZNF777, FLJ22184, CREBZF, SELENON, WIPF1, PPM1J, CASKIN1, SH3BP1, ADRB1, HR, PLEKHA5, CENPA, AMPH, SEMA6B, SACK1H, YTHDC1, DNM1, PLEKHG5, TPRN, CADPS, TBX21, MIER1, ARHGAP9, GTF2I,
RLF, DRD4, WDR4, ZNF219, KDF1, BAIAP2L2, HNRNPU, YRDC, HOXD9, SCX, ENOX2, LYL1, NFATC4, SCARF2, COL14A1, MAP1S, PPP1R13L, GAS2L1, ZFHX3, LHX2, MTX1, USP36, FBXO46, CRACD, CNOT12,
MPLKIP, SOBP, ZNF318, INPP5E, SETD1A, HNRNPUL1, KIF1C, ZFP36, C16orf54, METTL14, SHKBP1, ITPKB, LOC113230, TMIGD2, POM121, ZC3H13, SRRM1, SRRM2, SCAF11, SPTBN1, MORC2, CASS4, HSF1, TAF3, MAP3K1
